Disease: progressive external ophthalmoplegia with mitochondrial DNA deletions, autosomal dominant 4
Species: Homo sapiens
Database: GenCC gene-disease validity submissions
Identifier: MONDO:0012415

Genes (1):
- POLG2 (DNA polymerase gamma 2, accessory subunit): limited (autosomal dominant, Ambry Genetics); strong (autosomal dominant, Labcorp Genetics (formerly Invitae)) PMID:16685652 PMID:20405137; strong (autosomal dominant, PanelApp Australia) PMID:16685652 PMID:21555342
